Gene class: Necrosis
Species: Homo sapiens
Database: Human Protein Atlas

Genes (20):
DNASE1L3, PPIF, RIPK1, ZBP1, CASP4, GSDMC, TP53, SPATA2, TRPM7, NLRP1, DNM1L, GSDME, PGAM5, ALKBH7, GSDMB, GSDMD, GSDMA, RIPK3, MLKL, CARD8
